# store-operated calcium channel activity

Organism: Gallus gallus
Source: Gene Ontology annotations
Aspect: molecular function
Evidence codes: IBA biological aspect of ancestor; IEA electronic annotation; ISS sequence or structural similarity

A ligand-gated ion channel activity which transports calcium in response to emptying of intracellular calcium stores.

Genes annotated directly (4):
- ORAI1 (ORAI calcium release-activated calcium modulator 1): enables, IBA; IEA; ISS
- STIM2 (stromal interaction molecule 2): enables, IEA
- TRPC5 (transient receptor potential cation channel subfamily C member 5): enables, IBA
- TRPC7 (transient receptor potential cation channel subfamily C member 7): enables, IBA

Genes annotated directly: enables, IBA; IEA (4):
TRPC6, TRPC4, TRPC3, ORAI2

Identifier: GO:0015279
Parent terms: is a calcium channel activity
